memory
Homo sapiens, Harmonizome dataset GO Biological Process Annotations 2023

The activities involved in the mental information processing system that receives (registers), modifies, stores, and retrieves informational stimuli. The main stages involved in the formation and retrieval of memory are encoding (processing of received information by acquisition), storage (building a permanent record of received information as a result of consolidation) and retrieval (calling back the stored information and use it in a suitable way to execute a given task). (Gene Ontology, GO_0007613)

Link: http://amigo.geneontology.org/amigo/term/GO_0007613
Set type: biological process
Association: gene-biological process associations from curated gene annotations
Measurement: association by literature curation

Genes (59):
ABCA7 ADCY8 APOE ATAD1 ATXN1 ATXN1L BDNF CALB1 CAMK2N1 CAMK4 CHRNA7 CHRNB2 CIC CPEB3 CUX2 EIF2AK4 EIF4EBP2 FGF13 INSR KAT2A KLK8 LDLR LGMN LRCH4 LRRC66
MAP1A MAPT MUSK NETO1 NFATC4 NGF NOL3 NPAS4 NTF3 NTF4 PJA2 PLCB1 PLK2 PPP3CB PRNP PSEN1 PTN RASGRF1 RGS14 SCN2A SGK1 SHANK1 SHANK3 SHISA7 SLC2A4
SLC6A1 SLC8A2 SLC8A3 SYT11 TAFA2 TH TREM2 VLDLR YTHDF1
